GO term: enteroendocrine cell differentiation
Species: Canis lupus familiaris
Database: Gene Ontology annotations
Description: The process in which a relatively unspecialized cell acquires specialized structural and/or functional features of an enteroendocrine cell. Enteroendocrine cells are hormonally active epithelial cells in the gut that constitute the diffuse neuroendocrine system.
Identifier: GO:0035883
Parent terms: is a epithelial cell differentiation
Child terms with annotated genes: type B pancreatic cell differentiation (7); pancreatic A cell differentiation (2); pancreatic epsilon cell differentiation (1); intestinal enterochromaffin enteroendocrine cell differentiation (1); intestinal type D enteroendocrine cell differentiation (1)
Aspect: biological process
Evidence codes: IEA electronic annotation

Genes annotated directly (3):
- PAX4 (paired box 4): involved in, IEA
- NEUROG3 (neurogenin 3): involved in, IEA
- PERCC1 (proline and glutamate rich with coiled coil 1): involved in, IEA

Further genes annotated to more specific terms (7):
BMP4, CDK6, MNX1, PAX6, PDPK1, PDX1, RFX6
